Topotecan
Homo sapiens, Harmonizome dataset CTD Gene-Chemical Interactions

A pyranoindolizinoquinoline used as an antineoplastic agent. It is a derivative of camptothecin and works by binding to the topoisomerase I-DNA complex and preventing religation of these 328 single strand breaks. (Chemical Entities of Biological Interest Ontology, CHEBI_63632)

Link: http://ctdbase.org/detail.go?type=chem&acc=D019772
Set type: chemical
Association: gene-chemical associations by manual literature curation
Measurement: association by literature curation

Genes (244):
FAM171A1, COX17, HMGCS1, CDH1, NUDT4, CAT, MOK, IGFBP3, MKNK2, CASP6, MAGED1, IGFBP7, TCF7L2, CASP9, CASP2, DKK3, GJA1, HSPA2, GTF2I, ABCD3, MYO1D, HMGA1, FTH1, NRIP3, MEST,
HMGB1, HDAC9, FRMD4A, ESRP1, SCD, TRIM2, HTATIP2, TSPAN8, WEE1, ANP32A, RPA1, FDFT1, RFTN1, LOXL2, MBP, CTNNB1, TUBB6, TXNIP, TIA1, VIM, CRYBG1, FLNC, BCL2L1, KCTD3, SAP18,
SLC38A6, FAM111A, BORA, CSF2RA, DDIT4, STC1, APOBEC3C, CCNF, PCNA, CDKN1C, KRT19, CD24, SNRPA1, CASP3, HMGB2, KCNMA1, LIN7C, MTOR, ACTG2, CUL4A, HMGA2, CASP8, FANCI, CLCN3, BIRC2,
TNFRSF6B, GMDS, ST7, TFPI, HMGN3, RAB13, ULK2, BOP1, ZEB1, CSTPP1, CITED2, FJX1, PLOD2, TMC6, MTUS1, TSPAN13, UCHL1, ALAD, CAMSAP2, HIF1A, RGS20, TPM1, PDE8A, RAI14, RDX,
CABYR, AP5M1, NAB1, CKAP2, TMEM97, SCRN1, INHBA, MSMO1, FGD1, ACAT2, MBD4, TMEM80, ASS1, DRAP1, ACSL3, PTPRK, DZIP1, TOP1, PIN4, COL6A2, NCAPH, NSMAF, VEGFA, SMARCA4, ELL3,
KMT5B, IL1RAPL1, RIPK2, TFPI2, EVA1B, BCKDHA, LTBP2, CCNG2, DSE, DSP, SERPINB1, PTX3, PNMA8A, CSTF2T, OPTN, SATB1, TP53, SAR1A, ITGA5, JPT2, EPCAM, ZBED5, SPP1, ARGLU1, ADAMTS1,
JUN, SFRP1, CCNE1, LAMC1, HADH, EIF5A, RAB29, CAVIN1, CYB5A, FIG4, TBC1D4, NOC3L, UBA1, SERPINE1, H2AX, TUBGCP3, SORL1, ISG15, EGFR, HOXB2, FUCA1, ABCG2, FOXD1, GALNT1, PDGFC,
CAMK1, MRPL57, HNRNPDL, ERBB3, MACF1, GPSM2, CTSL, ENOPH1, TRPC1, LARP6, GCA, GCH1, COL6A1, NIBAN1, AOX1, CASP7, VCAN, SEC14L1, AUTS2, MMP1, XIST, XIAP, SRI, ADD3, FGF2,
DLC1, INSIG1, AKT3, BIRC5, DUSP3, QKI, TPK1, EZH2, MCTP2, OBI1, ANKRD10, NMT2, UNG, BID, SLC39A8, SKP2, GALNT3, SPAG9, ZNF710, SRD5A1, UBE2I, SLC35G2, TREX1, RAB20, FANCL,
FHL1, URI1, CENPU, MPZL2, RANBP1, CCNB2, LIMK2, LEPR, SRGN, TST, SNAPC1, H2AZ2, TGM2, TNFAIP8, ABCB1, TCF3, GSPT2, ABCC2, SERPINB2
